Gene set: 19138562-Table5
Species: Homo sapiens
Database: Harmonizome dataset GeneSigDB Published Gene Signatures
Study: PMID:19138562
Link: http://genesigdb.org/genesigdb/signaturedetail.jsp?signatureId=19138562-Table5
Set type: PubMedID
Association: gene-PubMedID associations by PubMedID of publication reporting gene signature
Measurement: association by data aggregation

Genes (7):
BCL11A, EBF1, FOXP1, LEF1, PAX5, SPI1, VPREB1
